# Joubert syndrome 1

Organism: Mus musculus
Source: Alliance of Genome Resources disease annotations
Evidence codes: IEA electronic annotation

A Joubert syndrome that has material basis in homozygous mutation in the INPP5E gene on chromosome 9q34.

Associated genes (1):
- Inpp5e (inositol polyphosphate-5-phosphatase E): implicated via orthology, IEA based on INPP5E (Hsa)

Identifier: DOID:0110980
Synonyms: agenesis of cerebellar vermis; cerebellar vermis agenesis; Cerebello-Oculo-Renal Syndrome; Cerebellooculorenal syndrome 1; Cerebelloparenchymal disorder 4; cerebelloparenchymal disorder IV
Parent terms: is a Joubert syndrome; is a cystic kidney disease; is a Eye Abnormalities
